Organism: Mus musculus
Source: miEAA, NPInter mature

microRNAs (4):
- mmu-miR-22-3p
- mmu-miR-486a-5p
- mmu-miR-682
- mmu-miR-744-5p

microRNA set: NONMMUG025954
